Kc3-control, Liver
Mus musculus, singleCellBase

Papers: Niche-Specific Reprogramming of Epigenetic Landscapes Drives Myeloid Cell Diversity in Nonalcoholic Steatohepatitis
Tissue: Liver

Markers, PMID 32362324 (20):
Ctla2b, Ifitm2, Blvrb, Aif1, Wfdc17, Clec1b, Ccl6, Fcgr4, AW112010, Cfp, Folr2, Vsig4, Ninj1, Cd302, Ftl1-ps1, Timd4, Apoc1, Cxcl13, Fabp7, Marco
